Organism: Homo sapiens
Source: Gene Ontology annotations
Aspect: biological process
Evidence codes: IBA biological aspect of ancestor; IEA electronic annotation; ISS sequence or structural similarity

Genes annotated directly (6):
- LYN (LYN proto-oncogene, Src family tyrosine kinase): involved in, ISS
- MIR17HG (miR-17-92a-1 cluster host gene): involved in, ISS (occurs in spleen; occurs in prime adult stage; occurs in blood; occurs in prime adult stage)
- TNFRSF13B (TNF receptor superfamily member 13B): involved in, IBA
- GAPT (GRB2 binding adaptor protein, transmembrane): involved in, IBA
- TRAF3IP2 (TRAF3 interacting protein 2): involved in, IEA
- MEF2C (myocyte enhancer factor 2C): involved in, ISS

Genes annotated directly: involved in, ISS; IEA (4):
- CAMLG (calcium modulating ligand)
- DOCK11 (dedicator of cytokinesis 11)
- NCKAP1L (NCK associated protein 1 like)
- DOCK10 (dedicator of cytokinesis 10)

Further genes annotated to more specific terms (1):
TNFAIP3

GO term: B cell homeostasis
The process of regulating the proliferation and elimination of B cells such that the total number of B cells within a whole or part of an organism is stable over time in the absence of an outside stimulus.
Identifier: GO:0001782
Synonyms: B lymphocyte homeostasis; B-cell homeostasis; B-lymphocyte homeostasis
Parent terms: is a lymphocyte homeostasis
Child terms with annotated genes: B-1 B cell homeostasis (1)
